Organism: Mus musculus
Source: miEAA, GO Annotations indirect mature

microRNAs (34):
- mmu-let-7b-5p
- mmu-miR-1199-5p
- mmu-miR-136-5p
- mmu-miR-15a-5p
- mmu-miR-15b-5p
- mmu-miR-16-5p
- mmu-miR-17-5p
- mmu-miR-181a-5p
- mmu-miR-1892
- mmu-miR-1907
- mmu-miR-190a-5p
- mmu-miR-1930-5p
- mmu-miR-195a-5p
- mmu-miR-19b-3p
- mmu-miR-3074-5p
- mmu-miR-3093-5p
- mmu-miR-30e-5p
- mmu-miR-3102-3p
- mmu-miR-322-5p
- mmu-miR-329-3p
- mmu-miR-340-5p
- mmu-miR-3473c
- mmu-miR-362-3p
- mmu-miR-425-5p
- mmu-miR-466f-3p
- mmu-miR-466i-3p
- mmu-miR-466m-3p
- mmu-miR-466o-3p
- mmu-miR-497a-5p
- mmu-miR-5120
- mmu-miR-539-5p
- mmu-miR-706
- mmu-miR-7b-5p
- mmu-miR-9-5p

microRNA set: lysosomal lumen (GO:0043202)
